GO term: 'de novo' pyrimidine nucleobase biosynthetic process
Species: Aspergillus nidulans FGSC A4
Database: Gene Ontology annotations
Description: The chemical reactions and pathways resulting in the formation of pyrimidine nucleobases, 1,3-diazine, organic nitrogenous bases, beginning with the synthesis of a pyrimidine ring from simpler precursors.
Identifier: GO:0006207
Synonyms: 'de novo' pyrimidine base anabolism; 'de novo' pyrimidine base biosynthesis; 'de novo' pyrimidine base biosynthetic process; 'de novo' pyrimidine base formation; 'de novo' pyrimidine base synthesis
Parent terms: is a pyrimidine nucleobase biosynthetic process
Aspect: biological process
Evidence codes: IBA biological aspect of ancestor; IEA electronic annotation; IMP mutant phenotype; ISA sequence alignment; TAS traceable author statement

Genes annotated directly (7):
- ANIA_05884 (orotate phosphoribosyltransferase pyrF): involved in, IBA; IEA | acts upstream of or within, IMP PMID:1102932; ISA PMID:10417650
- ANIA_05909 (protein pyrE): involved in, IBA; IEA | acts upstream of or within, IMP PMID:1102932
- ANIA_10131 (dihydroorotase): involved in, IBA; IEA | acts upstream of or within, IMP PMID:1102932; ISA PMID:10417650
- cpa-1: involved in, IEA
- pyrABCN: involved in, TAS PMID:10417650; IBA; IEA
- pyrG (orotidine-5'-phosphate decarboxylase pyrG): involved in, IBA; IEA | acts upstream of or within, IMP PMID:1102932; IMP PMID:3328733
- ura6 (uridylate kinase ura6): involved in, IEA
